# sensory organ development

Organism: Sus scrofa
Source: Gene Ontology annotations
Aspect: biological process
Evidence codes: IBA biological aspect of ancestor; IEA electronic annotation

The process whose specific outcome is the progression of sensory organs over time, from its formation to the mature structure.

Genes annotated directly (3):
- TFAP2B (transcription factor AP-2 beta): involved in, IEA
- USH2A (usherin): involved in, IEA
- MYO7A (myosin VIIA): involved in, IEA; IBA

Genes annotated directly: involved in, IBA (18):
OLIG3 ASCL2 ATOH1 PAX2 BHLHA15 NEUROG2 NEUROG1 NEUROD1 NEUROG3 ATOH7 OLIG1 BHLHE23 NEUROD6 NEUROD2 OLIG2 PAX5 PAX4 BHLHE22

Further genes annotated to more specific terms (190):
SOX9, LHX3, PROX2, MYO6, MAB21L2, ECE1, RD3, SMCHD1, EFEMP1, PXDN, PMEL, MYO3B, SLC6A3, LAMA1, CEP290, GJB2, EDNRA, CRYAA, HOXA1, MEGF11, PHACTR4, JAG2, FBN2, LOC100515559, GABRB3,
KCNQ1, KRT12, SMARCA4, OTOL1, EPHA2, HES5, HIPK2, FOXE3, ADAMTS18, CACNA1C, STRA6, SIX6, ABCB5, SOX11, LOC100522220, TSPAN12, TIFAB, MEIS2, PLAAT3, NF2, PDGFRA, CRYBG3, RAB3GAP1, PROX1, ZDHHC16,
ME3, CRYBB1, SLC39A5, CRB1, ADAM10, SAXO6, MEIS3, TDRD7, GABRA5, CRYBA2, PCDH15, RDH13, PRICKLE1, BMP6, PBX1, GSC, PITX3, PAFAH1B1, OC90, LRIG3, TMEM132E, HMX3, SPARC, NRL, FREM2,
SOX14, CRYBA1, TH, ATF6, CRYBB3, SIX4, SLC1A1, NECTIN1, FBN1, ZHX2, SH3PXD2B, LOC100156107, LOC100154892, CRB2, ACTL6A, DZANK1, JAG1, CYP26B1, CHRDL1, SLC44A4, DLL1, LHX1, MFAP5, IFT88, RP1,
POU3F4, TSKU, SOBP, SCO2, COL4A1, EPHA4, LOC106505595, SIX3, CYP1B1, DCX, SOX4, EYA1, CNGA3, SIPA1L3, SOX12, CRYGS, WNT10A, SMARCD3, NRP1, NHS, PTPRM, PAX6, CHD7, EPHB2, SLC4A7,
PDGFRB, CRYGC, HIPK1, ALDH1A3, OTOP1, PLS1, ROR1, MSX1, TBC1D32, CRYBB2, ATP2B2, SAMD7, INHBA, TYRP1, ATF4, MAB21L1, LCTL, PDE6B, INTU, NIPBL, GATA3, CRYGD, RBP4, PTF1A, TWIST1,
FOXL2, CPAMD8, MED1, DCLK2, C5H12orf57, STAT3, PI4KB, SOD1, CRYGN, MAF, CLRN2, BFSP1, PBX2, EYA4, TGFB2, RS1, FOXF2, CRYBA4, STOX1, NEUROD4, PROM1, BMP7, PITX2, TMOD1, PTPN11,
WT1, NKX2-6, TTC39C, ZNF513, MFAP2, TENM3, LRIG1, GDF3, OSR1, COL5A1, PBX4, PDE6A, LRP5, PRSS56, WHRN

Identifier: GO:0007423
Synonyms: sense organ development
Parent terms: is a animal organ development
Child terms with annotated genes: eye development (136); ear development (57); nose development (6); tongue development (5); neuromast development (2); otic vesicle development (1); sensory organ morphogenesis (80)
